bile duct disease
Drosophila melanogaster, Alliance of Genome Resources disease annotations

A biliary tract disease located in one or more bile ducts.

Identifier: DOID:4138
Synonyms: bile duct diseases; bile duct disorder; disorder of bile duct
Parent terms: is a biliary tract disease
Child terms with annotated genes: cholestasis (215); biliary atresia (9); common bile duct disease (9); fascioliasis (2); choledochal cyst (2); Bile Duct Neoplasms (71); cholangitis (7)
Evidence codes: IEA electronic annotation

Associated genes (1):
- Idh (Isocitrate dehydrogenase): implicated via orthology, IEA based on IDH1 (Hsa)

Further genes annotated to more specific terms (280):
Oatp33Ea, ebd2, Nup62, Hml, Balat, Alp1, Cyp6a18, Spn31A, Alp10, Ser, pyd, Spn28Da, cyc, shps, l(2)03659, Regnase-1, Cyp6d5, CanA-14F, CG6836, Eglp4, CG7560, ldd, Vps16B, Try29F, Cyp6a8,
cag, Cyp12c1, Pvr, CG5592, Cyp6a22, orb, CG8654, CG33298, Vps33B, CG10486, Eglp2, Ser12, Spn28F, Asph, Raf, run, Bcs1, Fas2, Osbp, pnr, CG4586, Eglp3, CG4829, LBR, CtsB,
Spn42Dc, Oatp58Dc, Ogg1, Amacr, CG17751, hh, Zw, Oatp58Db, CG8665, Cyp12e1, mnd, Glyp, Alp4, Atg6, Cyp12a4, GC2, Cyp6d4, Drip, Alp2, FoxP, Alp5, CG5863, CG14855, CatB, D,
sn, Acer, Mtap, arg, Pp2B-14D, Tsp, JhI-21, Ho, emc, Spn43Aa, alpha-Spec, Alp6, CG31115, Cyp6a9, CG31793, Cyp6a13, Cyp9b2, Cyp12d1-p, Cyp12b2, E(z), Sema2a, Ance, Cyp9h1, dl, LRP1,
Alp8, CG7768, emb, unc-45, CG6126, CG9270, nec, Dif, Ae2, Cyt-c-d, RASSF8, Ank, Sox15, Acox57D-d, ci, Cyp6a21, Ndae1, CG7333, Galphas, HDAC6, Timp, Apc2, Hsp83, dor, Spn88Ea,
CG30016, HDAC3, Rac2, sad, Nos, Spn38F, Med, caly, ry, CG42269, CG15602, CG31954, Hmgs, ATP8B, CG31792, CG17239, Muc11A, CG7140, CG17636, Mer, Mdr50, N, Rho1, Cyp49a1, Spn53F,
Acox57D-p, AstC-R2, Lpt, Cyp9c1, Klp54D, hts, Abcd3, Ugt49B2, Cyp6g2, ec, Hr96, Spn47C, Orct, polybromo, lz, Ctf4, GC1, Spn55B, CG8299, PCNA, Cftr, agt, CG9903, Pde11, rdog,
Pvf1, Ccn, CG17134, CG10863, RunxA, Cyp6a16, Clk, cnc, CG7627, MRP, Oseg6, srl, Cyp6a23, CG13950, Cyp12a5, CG17752, Dg, Atg101, Cyp9f2, Oatp58Da, Ugt302K1, RunxB, Pten, Dsp1, Cc2d2a,
CG15923, Cyp1, Pu, Spn27A, Mrp5, CG14857, Cyp6a19, Octbeta2R, Spn88Eb, didum, CG6231, CG1640, Cyp6a20, Cyp12d1-d, S6k, Moe, Orct2, aralar1, CG1492, osa, CG11898, Mdr49, Cyp6g1, CG11069, orb2,
Mdr65, CG13748, Eglp1, Alp12, Ance-3, Rac1, AMPKalpha, CG10638, l(3)72Dn, PCNA2, Alp9, Cat, AkhR, CAH1, phu, Cyp9f3, CG7084, Alp7, Ras85D, Cyp6w1, Fdh, Oatp74D, CarT, CG10505, CG7724,
CG10226, CG16727, CG10104, Alp11, Cyt-c-p, Cyp6a14, CG9436, AnxB10, Cyp301a1, Mrp4, Spn28B, Octbeta3R, CAH3, Cyp9b1, beta-Spec, Wnt4, Sod2, Ugt35C1, ARY, Spn42Dd, hop, Lamp1, CG14856, Muc12Ea, Apc,
Cyp6a17, Rok, CG7342, Gdh, CG31121
